Organism: Homo sapiens
Source: ChEA3 tissue library, all tissues
Content: genes co-expressed with the factor in samples of this tissue

Co-expressed genes (300):
CFAP69, CCDC169, HTN1, FBXO15, CCDC122, AP002962.1, INTU, TIGD1, TEX9, AL023806.1, NXNL2, KCNV1, FAM228B, FRK, XRCC2, RPAP2, ASB3, NOPCHAP1, SPTLC3, DYNAP, ERVW-1, IGFL4, ZC3H11D, POTEC, APOL4,
CCDC125, RP11-455G16.1, ZNF471, EPPIN, FGF13, SPATA6L, B4GALNT2, FSIP2, MTRFR, CLN5, ZNF670-ZNF695, TPH2, INO80C, MIPOL1, AKR1B15, OLA1P3, ZNF37A, PGBD2, WTIP, TEX35, ZSCAN30, LINC02898, FCRL5, FAM241A, TRAPPC3L,
AC008072.1, RPL17P40, REXO1L1P, ADAM32, TMEM212, UGGT2, TMEM182, EFCAB3, SRD5A1, CYB5R5, ARHGAP28, ATP9B, RP11-749H20.3, KIAA1328, HELB, DDHD1, ZNF280D, ZNF37BP, HDAC2, ADAMTSL3, SHISA9, ODF2L, RP11-536C10.3, ZNF621, CYB5R4,
ACOT11, KYNU, TCAF2, EFCAB6, ROCK1P1, CTD-2311M21.2, ZFP37, TMC2, ASPA, PCDHA4, ATP5F1AP10, ASTN2, UTS2B, LDHAL6CP, CAPS2, SLFN12L, KCNE4, RP5-1063M23.3, ZNF519, MYLK3, ABCA9, FAM111B, STK33, MCF2L2, ZNF117,
FOXD4L5, POU5F2, RP11-153M7.3, ZNF124, ZDHHC15, GPR137C, ATP10B, TTC34, CCDC30, TOGARAM2, HTRA4, USP49, AP4S1, PRDM7, MYORG, RP1-76C18.1, LINC00680, CMSS1, RP11-646I6.3, SCART1, OR11A1, SZT2, BLOC1S6, INTS2, RP11-307A17.2,
SULT1B1, ALG11, LHFPL5, CHMP1B2P, HLA-L, GSTO2, ATXN3, SLC22A25, HTN3, REDIC1, PCSK5, USP8, KIAA2012, PUS7L, WHAMMP3, CCDC144A, EFHC1, CYP46A1, RANBP17, WDPCP, TTC7B, GNRHR2, DNAJC10, FOXL2NB, CTD-2554C21.2,
PKD1L2, PCDH11Y, RGSL1, MMS22L, C4BPB, FAM47E, ALPK1, RP5-1000K24.2, BMS1P17, HSD17B2, ZNF611, RP11-453N18.1, PATE4, PDE6A, KIR3DX1, SHC4, CCDC144BP, LCLAT1, ANKLE1, HNRNPA1P54, NEDD4, RASEF, CCDC90B, EYS, MORC4,
TMEM45A, GLIPR1L2, ARL17A, TBCK, KCNMB1, RP11-568K15.1, KRABD5, SULT1C5P, UNC80, AC024560.3, PRDM5, CECR7, ASB4, RP11-74M13.4, SLC14A2, SFT2D2, RP11-10O17.1, RSPRY1, RP11-526A4.1, SNRPGP18, ANKRD36BP2, INSL6, TACR2, ANKEF1, GOLGA8CP,
FER, PPP5D1P, SHPRH, CEP162, GOLGA2P5, PTBP2, RP11-9J18.1, LECT2, XAF1, DNTTIP2, RP11-484L7.2, ZNF780A, SUCLG2P4, RDH16, RP11-47I22.4, CYSLTR1, N4BP2L2, MOSPD2, ARMC8, ANKRD20A19P, KLRD1, ADAMTS16, YWHAQP5, DPY19L2P2, RP11-169L17.3,
PGM5P2, ZNF713, TBC1D32, CFL1P1, FGGY, ZNF233, ZNF667, TRIM4, EFCAB12, CYP3A5, GRAMD4P3, STMN1, TUBGCP5, CRYBB2P1, CSTPP1, PLEKHA5, SBSPON, USP9Y, PPIAL4G, USP33, BEND6, CEP43, SRSF6, MCTP2, C12orf76,
HINFP, CEP85L, RP11-124L9.2, AL365202.1, ANKRD20A3P, CDKL3, IQCF3, KLF8, REL, RPL9P3, MRPS5, RP1-274L7.4, DELEC1, ZNF224, DMAC2L, KIAA0586, RP11-386I23.1, CA5B, C12orf60, GALR1, NUDT9, ZNF891, ZBTB8B, FTO, DNM1P51,
PDP2, CNTNAP3B, NOX5, AC002429.5, ABCB9, USHBP1, CFAP54, ZNF431, SFXN2, SAG, ZNF793, PAAF1, EPB41L4A, RP11-504P24.3, SETMAR, ZNHIT3, OR7E26P, ATRX, C2orf81, MPV17L, BET1, TPTEP1, TRIM73, TCTN1, TCF23

Transcription factor: ZNF480 (zinc finger protein 480)
